Organism: Rattus norvegicus
Source: Gene Ontology annotations
Aspect: biological process
Evidence codes: ISO sequence orthology

Genes annotated directly (1):
- Apoe (apolipoprotein E): involved in, ISO

GO term: negative regulation of lipid transport across blood-brain barrier
Any process that stops, prevents or reduces the frequency, rate or extent of lipid transport across blood-brain barrier.
Identifier: GO:1903001
Synonyms: down regulation of lipid transport across blood brain barrier; down-regulation of lipid transport across blood brain barrier; downregulation of lipid transport across blood brain barrier; negative regulation of lipid transport across blood brain barrier
Parent terms: is a negative regulation of lipid transport; is a negative regulation of transport across blood-brain barrier; is a regulation of lipid transport across blood-brain barrier
Regulates: negatively regulates lipid transport across blood-brain barrier
